Organism: Homo sapiens
Source: DISEASES (Jensen lab), knowledge channel; confidence from 1 to 5

Genes annotated directly (1):
- ACADM: confidence 5, MedlinePlus

Term: medium chain acyl-CoA dehydrogenase deficiency
A lipid metabolism disorder that is characterized by a deficiency of the enzyme medium chain acyl-CoA dehydrogenase that results in the inability to convert medium chain fatty acids to energy, particularly during fasting.
Identifier: DOID:0080153
Synonyms: ACADMD; ACADM deficiency; Carnitine Deficiency Secondary To Medium-Chain Acyl-Coa Dehydrogenase Deficiency; deficiency of medium-chain acyl-coa dehydrogenase; MCAD; MCAD deficiency
Parent terms: is a lipid metabolism disorder
